Organism: Homo sapiens
Source: Gene Ontology annotations
Aspect: biological process
Evidence codes: IBA biological aspect of ancestor; IEA electronic annotation; IMP mutant phenotype; ISS sequence or structural similarity

Genes annotated directly (3):
- ANTKMT (adenine nucleotide translocase lysine methyltransferase): involved in, IBA
- ATPSCKMT (ATP synthase c subunit lysine N-methyltransferase): involved in, IMP PMID:30530489; IBA; IEA
- DNAJC30 (DnaJ heat shock protein family (Hsp40) member C30): involved in, ISS; IEA

Further genes annotated to more specific terms (1):
ATP5IF1

GO term: regulation of mitochondrial ATP synthesis coupled proton transport
Any process that modulates the frequency, rate or extent of mitochondrial ATP synthesis coupled proton transport.
Identifier: GO:1905706
Parent terms: is a regulation of ATP biosynthetic process
Regulates: regulates proton motive force-driven mitochondrial ATP synthesis
Child terms with annotated genes: negative regulation of mitochondrial ATP synthesis coupled proton transport (1)
